# positive regulation of hippo signaling

Organism: Canis lupus familiaris
Source: Gene Ontology annotations
Aspect: biological process
Evidence codes: IBA biological aspect of ancestor; IEA electronic annotation

Any process that activates or increases the frequency, rate or extent of hippo signaling.

Genes annotated directly (8):
- ARRDC3 (arrestin domain containing 3): involved in, IEA
- FRMD1 (FERM domain containing 1): involved in, IBA; IEA
- FRMD6 (FERM domain containing 6): involved in, IBA; IEA
- LOC478678 (IQCJ-SCHIP1 readthrough transcript protein): involved in, IBA; IEA
- PTPN14 (protein tyrosine phosphatase non-receptor type 14): involved in, IBA
- PTPN21 (protein tyrosine phosphatase non-receptor type 21): involved in, IBA
- SOX11 (SRY-box transcription factor 11): involved in, IEA
- TIAL1 (TIA1 cytotoxic granule associated RNA binding protein like 1): involved in, IEA

Identifier: GO:0035332
Synonyms: positive regulation of hippo signaling pathway
Parent terms: is a regulation of hippo signaling; is a positive regulation of intracellular signal transduction
Regulates: positively regulates hippo signaling
